GO term: protein prenyltransferase activity
Species: Drosophila melanogaster
Database: Gene Ontology annotations
Description: Catalysis of the covalent addition of an isoprenoid group such as a farnesyl or geranylgeranyl group via thioether linkages to a cysteine residue in a protein.
Identifier: GO:0008318
Parent terms: is a prenyltransferase activity; is a catalytic activity, acting on a protein
Child terms with annotated genes: protein farnesyltransferase activity (2); protein geranylgeranyltransferase activity (5)
Aspect: molecular function
Evidence codes: IEA electronic annotation

Genes annotated directly: enables, IEA (6):
Fnta, Fntb, betaggt-I, temp, RabGGTa, RabGGTb
